Gene list: PMC3016890__F1
Species: Homo sapiens
Database: Harmonizome dataset PFOCR Pathway Figure Associations 2024
Description: The p38MAPKsignalling pathway (Pathway Figure Optical Character Recognition, )
Study: PMC3016890
Link: https://pfocr.wikipathways.org/figures/PMC3016890__F1.html
Set type: pathway
Association: protein-pathway associations extracted from figures in published literature
Measurement: association by literature curation

Genes (8):
- ATF2 (activating transcription factor 2)
- CCND1 (cyclin D1)
- CCND3 (cyclin D3)
- CDC42 (cell division cycle 42)
- MAX (MYC associated transcriptional regulator X)
- MEF2C (myocyte enhancer factor 2C)
- MX2 (MX dynamin like GTPase 2)
- STAT1 (signal transducer and activator of transcription 1)
